Organism: Mus musculus
Source: MSigDB 2026.2.Mm, Mammalian Phenotype Ontology

Members (32):
Mad2l2, Bcl10, Cdkn1c, Ten1, Luzp1, Tafa2, Cep63, Dnm1l, Pole4, Naxd, Hltf, Ercc6l, Ctsd, Icmt, Hexb, Katnb1, Htra2, Hoxa1, Vac14, Wdr62, Nr4a2, Megf10, Lig4, Arglu1, Malat1,
Pnkp, Ankfy1, Magoh, Atp7a, Fbln1, Pou1f1, Pitpna

Set: MP_INCREASED_BRAIN_APOPTOSIS
increase in the number of cells of the brain undergoing programmed cell death
Exact source: MP:0014178
